5-Oxoprolinuria
Homo sapiens, PathWhiz, Enrichment Map gene sets

Identifier: PW000074

Genes (11):
OPLAH, GSS, GSTO2, GGT6, GGCT, CASP7, GPX1, GSR, GCLM, GCLC, ANPEP
